# abnormality of the iris

Organism: Homo sapiens
Source: Harmonizome dataset HPO Gene-Disease Associations
Set type: phenotype
Association: gene-phenotype associations by mapping disease genes to disease phenotypes
Measurement: association by data aggregation

An abnormality of the iris, which is the pigmented muscular tissue between the cornea and the lens, that is perforated by an opening called the pupil. (Human Phenotype Ontology, HP_0000525)

Genes (245):
AAAS, ABCB6, ABCD3, ACTA2, ACTB, ACTG1, ADAMTSL4, AHI1, AKT1, ALG2, ALG3, ANK1, AP3B1, ARL13B, ASPH, ATOH7, B3GALNT2, B3GLCT, B3GNT1, B9D1, B9D2, BAZ1B, BCOR, BDNF, BLOC1S3,
BMP4, BRCA2, BRIP1, BTRC, C12orf57, CC2D2A, CCDC22, CDKL5, CEP290, CEP41, CHD7, CHN1, CHRDL1, CLIP2, COL3A1, COL4A1, CPLANE1, CRPPA, CRYAA, CRYBA4, CRYBB1, CRYBB2, CRYGC, CRYGD, CSPP1,
DDC, DHCR7, DIS3L2, DLX5, DTNBP1, EDN3, EDNRB, ELN, ELP1, ELP4, EPG5, ERCC4, ERCC6, ERF, FAM111A, FANCA, FANCB, FANCC, FANCD2, FANCE, FANCF, FANCG, FANCI, FANCL, FANCM,
FBN1, FBXW4, FGF3, FGFR2, FIG4, FKRP, FKTN, FLNA, FOXC1, FOXE3, GABRD, GATA1, GDF3, GJA1, GJA8, GMPPA, GNAQ, GPR143, GTF2I, GTF2IRD1, H19, HCCS, HERC2, HHAT, HPS1,
HPS4, HPS5, HPS6, HRAS, IGBP1, INPP5E, KCNAB2, KCTD1, KIF7, KIFBP, KIT, KRAS, KRT71, KRT74, LAMB2, LARGE1, LETM1, LIMK1, LIPH, LMX1B, LPAR6, LRP2, LRP5, LTBP2, LYST,
MAF, MBTPS2, MC1R, MECP2, MITF, MKS1, MLPH, MPZ, MYH11, MYO5A, MYOC, NAA10, NDN, NDP, NELFA, NF1, NME1, NOD2, NOTCH2, NPHP1, NSD2, OCA2, OCRL, OFD1, ORAI1,
PAH, PALB2, PAX3, PAX6, PDE4D, PDE6D, PEX1, PEX10, PEX11B, PEX12, PEX13, PEX14, PEX16, PEX19, PEX2, PEX26, PEX3, PEX5, PEX6, PEX7, PHYH, PIK3R1, PITX2, POLR1C, POLR1D,
POMGNT1, POMGNT2, POMK, POMT1, POMT2, PORCN, POU6F2, PRDM16, PRKAR1A, PTCH1, PTCH2, PTEN, RAB27A, RAD51C, RB1, RFC2, RPGRIP1, RPGRIP1L, RXYLT1, SALL1, SALL2, SALL4, SEM1, SEMA3E, SH3TC2,
SHH, SIX6, SKI, SLC45A2, SLX4, SNAI2, SNRPN, SOS1, SOX10, SOX2, SRD5A3, STIM1, SUFU, TBL2, TBX22, TCOF1, TCTN1, TCTN2, TCTN3, TENM3, TFAP2A, TINF2, TMEM114, TMEM138, TMEM216,
TMEM231, TMEM237, TMEM67, TP63, TSC1, TSC2, TYR, TYRP1, UBE3A, UROC1, VPS13B, VSX2, WASHC5, WDPCP, WNT10B, WNT3, WT1, YAP1, ZEB2, ZNF423

Link: http://compbio.charite.de/hpoweb/showterm?id=HP:0000525
